Ticagrelor
Homo sapiens, DSigDB

Evidence: approved drug, PubChem bioassay activity

Targets (1):
- P2RY12 (purinergic receptor P2Y12): Ki 0.014 uM; IC50 0.5 uM
